# hydrogen peroxide biosynthetic process

Organism: Rattus norvegicus
Source: Gene Ontology annotations
Aspect: biological process
Evidence codes: IDA direct assay; IEA electronic annotation; IMP mutant phenotype; ISO sequence orthology; ISS sequence or structural similarity

The chemical reactions and pathways resulting in the formation of hydrogen peroxide (H2O2), a potentially harmful byproduct of aerobic cellular respiration which can cause damage to DNA.

Genes annotated directly (8):
- Acox1 (acyl-CoA oxidase 1): involved in, ISS; IEA; ISO
- Cyba (cytochrome b-245 alpha chain): involved in, IMP PMID:8798532
- Duox1 (dual oxidase 1): involved in, IMP PMID:17643428; ISO
- Duox2 (dual oxidase 2): involved in, ISO
- Duoxa1 (dual oxidase maturation factor 1): involved in, IEA; ISO
- Duoxa2 (dual oxidase maturation factor 2): involved in, IEA; ISO
- Sod1 (superoxide dismutase 1): acts upstream of or within, ISO | involved in, IDA PMID:10640619; IDA PMID:12514262; IMP PMID:15880490; ISS; 2 more
- Sod2 (superoxide dismutase 2): involved in, IDA PMID:15642720

Genes annotated directly: acts upstream of or within, ISO (5):
Abcc1 Cyp1a1 Cyp1a2 Cybb Ncf1

Identifier: GO:0050665
Synonyms: H2O2 biosynthetic process; hydrogen peroxide anabolism; hydrogen peroxide biosynthesis; hydrogen peroxide formation; hydrogen peroxide generation; hydrogen peroxide synthesis
Parent terms: is a hydrogen peroxide metabolic process; is a reactive oxygen species biosynthetic process
